GO term: tRNA-queuosine(34) galactosyltransferase activity
Species: Sus scrofa
Database: Gene Ontology annotations
Description: Catalysis of the reaction: queuosine34 in tRNA + UDP-alpha-D-galactose = H+ + O-5''-beta-D-galactosylqueuosine34 in tRNATyr + UDP. Substrates include tRNA(Tyr) and tRNA(Asp).
Identifier: GO:0141125
Synonyms: tRNA queuosine(34) galactosyltransferase activity
Parent terms: is a UDP-galactosyltransferase activity; is a catalytic activity, acting on a tRNA
Aspect: molecular function
Evidence codes: IBA biological aspect of ancestor; IEA electronic annotation

Genes annotated directly (1):
- QTGAL (queuosine-tRNA galactosyltransferase): enables, IBA; IEA
